Organism: Homo sapiens
Source: MSigDB 2026.2.Hs, GO molecular function

Members (6):
- NT5E (5'-nucleotidase ecto)
- HDDC2 (HD domain containing 2)
- NT5M (5',3'-nucleotidase, mitochondrial)
- NT5C (5', 3'-nucleotidase, cytosolic)
- NT5C2 (5'-nucleotidase, cytosolic II)
- NT5C1A (5'-nucleotidase, cytosolic IA)

Set: GOMF_5_DEOXYNUCLEOTIDASE_ACTIVITY
5'-deoxynucleotidase activity
Exact source: GO:0002953
